Organism: Homo sapiens
Source: miEAA, NPInter mature

microRNAs (18):
- hsa-miR-204-3p
- hsa-miR-211-3p
- hsa-miR-302a-3p
- hsa-miR-302b-3p
- hsa-miR-302d-3p
- hsa-miR-302e
- hsa-miR-372-3p
- hsa-miR-373-3p
- hsa-miR-485-3p
- hsa-miR-493-5p
- hsa-miR-520a-5p
- hsa-miR-520b-3p
- hsa-miR-520c-3p
- hsa-miR-520d-5p
- hsa-miR-520e-3p
- hsa-miR-520f-3p
- hsa-miR-668-3p
- hsa-miR-6884-5p

microRNA set: NONHSAG012456
